increases
Homo sapiens, Harmonizome dataset GeneRIF Biological Term Annotations

Set type: biological term
Association: gene-biological term associations from literature-supported statements describing functions of genes
Measurement: association by literature curation

Genes (1751):
MIR224, WT1, FNDC5, PLIN2, CHRNB2, HCRT, NPY, ADA, MMP2, MAPK13, IL2RA, ANXA5, CASP1, APOBEC3G, ENPP2, CLPTM1L, CLOCK, SFPQ, PPP1R1B, MIR146B, APOB, ITGB1, PTGIS, SMARCA5, TRPV6,
DOK3, KCNJ5, LGALS7, MIR125B1, CCL11, P2RY2, TIMP1, CXCL8, PFN1, RHD, PLCG1, PRKACA, SLC9A1, EGFR, LEPQTL1, NAMPT, NTRK2, RMDN3, FOSB, HSPE1, IL13, HSPB8, MIR26B, GPD1L, TUBB1,
CD209, GHRL, TBC1D1, PLK1, ABCC8, RPS6KB1, THBS1, GALNT2, FAF2, KCNJ8, EPAS1, DSP, BGLAP, MAP2K1, NFE2L2, CCND2, FA2H, MTNR1B, FOXP3, EIF4EBP1, IL2RB, HOMER1, RANBP9, TIMP3, SLC39A14,
MVP, VCAM1, MAP3K2, PIAS3, SERPINC1, CYP19A1, CAMP, GH1, APOH, MCAM, CD3G, GSTT1, MTDH, CCND3, PI4K2B, PNPLA3, ELP1, PIN1, FKBP5, B4GALT2, IL23A, MAPK9, SLC34A1, SLC22A2, TCF7L2,
MIR486-1, B4GALT5, ADORA2A, TRPV4, MIR196A2, NECTIN2, MEFV, ESR2, ABCC2, CACNB2, ACTR2, SOST, GRIN2A, CSNK1E, SLC6A4, CCL15, ASPM, IFNA2, SERPINH1, SETD7, BCL2L11, PLA2G4A, FASLG, APCS, MGMT,
HTT, ITLN1, SULT1A1, EGLN1, CD9, PRC1, FGFRL1, STX8, ETS2, ABCC4, TPT1, CLDN4, GNRH2, CXCL1, GIP, FAR1, MED1, PDCD1LG2, FGF2, ACLY, NHERF1, WEE1, ADAM10, TOR1A, SLIT2,
NRG1, RFX6, BACE1, PTPN3, F2RL2, VEGFA, LYAR, IDH1, AVP, DEFB1, TP53, ATG5, UBQLN1, SCNN1A, ERBB4, PPP2R2A, PTGER2, ASXL2, ABCG1, ARHGEF12, GCSAM, PPARG, NPPC, CDH13, RARA,
PICK1, PBK, HSPA9, NFYA, EDN1, CDH2, PLAAT3, MIR125B2, ACE, NGB, UCHL1, TLR3, WNT2, MAD2L1, SLC4A11, MARCHF8, GRIN2D, SMARCD3, CAV1, BRMS1, ABCA1, RIPK2, ORAI1, SCNN1G, MT1X,
GATA3, VAMP2, SERPIND1, B3GNT2, SLC16A7, CCNE1, MAPK12, PAX8, NRP1, ANGPTL4, CD44, PTPN6, GZMB, PTAFR, EPB41, FPR3, B3GNT8, CASR, KSR1, YWHAB, HJV, AVPR2, RCAN1, NOX4, RWDD3,
CARTPT, RPSA, SNAI2, CD34, KDR, TRPC6, NCSTN, MAGEA11, ING2, PAPPA, NAT1, DAO, TGM2, CD2, BUB1B, UBE2I, FBXW7, MT1G, SLC2A4RG, KRT18, CNR1, DENR, MAPK14, MET, IL3RA,
ERBB2, CR1, EZR, ID2, JUN, PPP1R14A, RACK1, KRIT1, MAPKAPK2, MPO, SGK1, DPP4, RSF1, CA8, KLF4, STK38, CSF3, TP73, PYY, TLR1, LSM11, AMPD2, OLR1, DDIT4, RXFP1,
APOA2, ELAVL1, TWIST1, TET3, DMPK, JUP, MVK, FOLH1, GLIS1, TTK, IL12A, STEAP1, ERVW-1, PHF19, RUNX3, PCNA, NCOA2, BCAM, MDM2, HMGCR, APLP2, ALAD, SCARB1, CCNT1, MSH6,
CLDN3, SFTPC, MAPK8, VANGL1, ADAM17, NOX5, LRRC70, TFAP2A, CD81, TEK, TNFRSF11A, TACR2, PTX3, ITGAV, BMP3, PINK1, MTR, NCF2, VCAN, MIR106B, PSMB8, EZH2, GP6, TNFSF10, FBXW11,
HINT1, SPI1, IL16, PSENEN, MBP, CD3D, CRHR2, APAF1, GRK2, XRCC6, AHSG, DHCR24, MIR145, BLM, ITGB7, PIBF1, ANP32A, AGTR1, GREB1, USF2, PRKG1, GRIN2B, GAST, CCS, PMS2,
MIR21, LCT, SLC1A2, CAPN10, CTCF, GYPA, C3, S1PR2, AFP, CLU, JAK2, ABI1, NBN, TLR4, ABCC9, CCNB1, PDCD1, HLA-B, DDIT3, TLR9, CDK5, IL1B, SLC29A1, SLC11A2, S100A1,
ATM, F7, MME, FGF4, GCKR, DYRK1A, IL18, CFL1, APH1A, IFNG, XRCC2, CLPTM1, PPARGC1A, DNMT3B, BCL6, NUP98, MIR155, DVL2, MSN, ALDH2, ADAR, MYCN, ERG, HSPA4, APH1B,
SLC9A3, TACR3, PPY, HES1, TXN, MMP9, SLC29A2, PTK6, GPER1, BCR, NTN1, UCP2, SLCO1C1, BRCA2, CHRM4, PPT1, NOG, IBSP, HLA-DRB1, GRM1, L1CAM, SH2D1A, TP53I3, TJP1, ADCYAP1,
DCAF12, SLC2A3, CHRNA7, CPT2, MUC5AC, MUC8, ATF4, CD80, PEX6, NCOA1, ERP29, CLEC4M, MCPH1, LGALS3, P2RY14, GCG, MAP4K1, CYP3A4, PAK1, SKP1, VTN, TMPRSS6, CXCR4, IKZF1, PRKAG1,
ADRA2A, NSA2, EGF, GGA3, IGF1R, TNNT2, RASGRP2, YY1, CACNA1C, GAK, RBPJ, KL, CYBA, RASSF1, PTEN, HOXC11, LYZ, GULP1, RNASEL, SOS1, TNFSF13B, CCR2, DHX58, BMP2, PARP1,
TRIM5, ELANE, TPO, CNR2, FTO, KRT19, KCNA5, CCN1, ABCG8, AGT, FZD3, CSNK2B, MKNK1, HSP90AA1, PRR16, MMP11, SLC1A5, PHB1, NR1H4, FZD5, GATA4, IGFBP1, LAMP1, BTD, HP,
PLAUR, INHBB, CHRNA5, FABP4, ID3, CFTR, PIK3R1, AHR, MCOLN1, PRKD1, LPAR6, CDK1, F2, IL2, SYK, MKI67, POGLUT1, IFIT2, VIM, HOXA9, AGRP, ANXA2, SNAPIN, SIRT2, KCNE1,
CS, CCK, MAPK15, RLN1, CYP27B1, IL33, CDKN1B, INHA, XPA, H2AX, TERT, CLK1, ERCC5, CLIC1, OTX2, USP18, PLA2G7, PRKAG2, SRXN1, STAT1, VDR, GDF3, TFPI, TRAF1, MIR181A1,
ADD1, NCF4, PON2, PCSK9, CPB2, TRPM2, PPARA, TSPO, SELE, PGC, NPR2, CTDSPL2, PTGER4, KIR2DS2, KDM4A, GRP, SLC8A1, VCP, CDK9, STXBP2, MIR92A1, STAU1, FBXO5, NGFR, MUC1,
PRKDC, COPS8, KHDRBS1, GGT2P, PEA15, NTRK1, PRLR, CX3CR1, BMP6, CXCL11, TUBG1, ABCG2, ADRB2, ROCK1, SIRT1, ALAS2, PRDX1, CYP2E1, ACSM3, RHOB, RCOR1, CBX5, LANCL2, ANGPT1, PTGDR2,
MLF1, SLC1A1, EPHA2, CYP1A1, CYP2B6, RELA, KCNA3, CREG1, VHL, SMPD1, CTSG, HLA-C, HOXA11, FCGR2A, PKN1, F9, CASP3, MYOCD, IGFBP3, TCF19, SPINK1, CD27, ADAMTS5, PRKCB, FAM32A,
SIAH2, IRAK1, ACVR1, YAP1, IL11, AKT2, BMP4, KEAP1, CAMK2B, OPRM1, CSNK2A1, SFN, MMP1, IGFBP7, FCGR1A, IGFBP5, PDE5A, TNFSF11, EIF3H, MIF, VEGFC, IGFBP2, GCM1, PSEN1, PURA,
S1PR1, ALOX15, TFF1, TF, PTGS2, S100A9, TIMP2, ABCB11, IL19, RPRD1B, SIRT5, NEDD4, RAPGEF6, DIO2, MMP8, FDFT1, SMN2, HOXC6, F2RL1, ENTPD1, CYP11A1, GPX3, PDIA6, CDH5, LY75,
CALHM1, ATP2A2, ACP5, PRF1, APOC1, KLF11, DKC1, ZEB1, SERPINB9, FMR1, HEXB, CD40LG, AKAP1, TAGLN, C9orf72, ANGPT2, MATK, MUC5B, CEBPD, HGF, XIAP, KLF13, MIR199B, DES, PTGES3,
AAK1, RAP1GAP2, IL17RB, ADAMTS13, FGB, CYP11B2, IRAK2, HAVCR2, PGRMC1, NOTCH3, DFFA, PIM1, PITX3, CHRNA2, SFTPB, CSK, LIFR, ANGPTL8, MIR214, CYP4F2, ACIN1, NSF, TET1, GCNT1, HLA-G,
MIR137, IKBKE, SIRT3, CLDN5, HRH1, PSEN2, CYP2D6, MYL2, MIR34B, SNRPE, TMED3, TNFRSF1A, SPP1, FGF8, MYOD1, CTSB, CCKBR, VRK1, IL6, MUS81, GLUD1, DIAPH1, ALPI, MT3, AIRE,
CARM1, MAOA, TDG, KAT2A, THOC1, NOX1, CXCL13, MIIP, SELPLG, ST6GAL1, MMP14, LSM10, DIO3, HTR2B, PDCD4, ARG1, MTOR, HLA-DMA, CEACAM6, SP3, MIR206, P2RY6, IFIT1, PPP2CA, ELK1,
PDGFB, CD8A, PRKN, GSPT1, CYP17A1, HEXA, FOXC2, ADORA1, E2F1, FERMT1, AURKA, PTGS1, TPH1, TGFB1, PRKCA, ATR, F11R, CD24, SDF2L1, TET2, SAG, REL, HTR2A, ADAMTS9, CHI3L1,
CHRM3, PRKCD, CORO1B, MITF, NGF, CDK6, SNAP29, HSD17B10, CYBB, GOLPH3, MIR154, AR, PDK2, KCNN2, IFNGR2, ENO2, SKP2, PSMA7, VPS26A, IGF2BP2, PRAME, P2RY1, POSTN, HBG1, MMP13,
CHORDC1, BCL9L, IFNL3, REST, MLH1, BCHE, GRIA1, PTGIR, SMN1, TNFAIP6, HRAS, NR3C1, MSR1, IFNGR1, GLS, MUC16, GPX1, MIR27A, FGG, F5, BDNF, COL1A1, HIF1A, TP53BP1, HPRT1,
CIITA, RAF1, SLC7A11, HPCA, POLB, FOXM1, EIF4E, HSPA1A, PROKR1, CSF2, PIK3CG, XRCC1, VWF, BIN1, ICAM1, STX3, CCNA2, TNFRSF1B, GPX4, ZAP70, PDHA1, PDGFRB, MIR182, NR4A1, SERPINE1,
WNT5A, PDYN, ITGAM, GSTM1, ME2, PTHLH, HMGB1, NR1H3, AGTR2, TRAF2, BPI, PNPLA2, CCL2, PAK2, CASP8, APOA1, ARG2, EAPP, ACP3, ARRB2, CALCA, AKAP12, LDB3, SMAD2, PIK3C2B,
DRD2, STAT3, IDH2, DYSF, MAP3K5, ADCY6, PCSK1, STAT6, SFTPD, SLCO1B3, STK39, TNNI3, TGFA, EP400, PTGER3, KCNK17, NR4A3, EP300, SHC1, GPSM3, SDC1, PKM, LRP6, GABRA1, KLF2,
WFDC2, KLK3, PKD1, HTR2C, PRKAA1, BID, ST3GAL4, RARRES2, CCL5, HLA-DRB4, CDC42, BAD, AMH, RARB, PPP1R3A, MFGE8, NOS1, ACAT1, MT2A, RECQL4, EIF5A, IL15, EGR1, GSK3B, INS,
NR2C2, SNX1, MBL2, ERBB3, FSHB, TAC1, TMBIM6, GRPR, HDC, DEFA1, FUT4, BMI1, PLA2G2A, USP2, CCNA1, MYH4, ARSB, MIR125A, IL12B, MCM3AP, SH3BP2, ATG12, NFKB1, MYH10, F10,
FSHR, THRB, IFNLR1, YPEL3, EPHA4, TMSB4X, SIRT7, CTSK, BIK, TNFSF4, CDK5R1, AKR1B10, G6PD, MIR17, APLN, APOM, STUB1, NOD2, BHLHE40, APOE, PLS3, NR1H2, ATG7, RETN, C1QTNF3,
NANOG, CD58, PIK3CA, RLN2, BSG, FLT3, INPPL1, SCN4A, PDGFRA, CXCL10, CAMKK2, IL18BP, AXIN2, NCF1C, PTBP1, IL17A, CD38, CCL21, TJP2, SNX27, IL5, H3C14, RAMP2, GNAS, OTC,
SMARCAL1, SLC31A1, ARHGEF7, THBD, FURIN, IL10, CLK2, NPFFR1, IL4, HDAC4, CDX4, MIR133A1, COL3A1, ITGAX, SLC25A27, CCL20, UGT1A1, H19, BDKRB2, PTPA, F2R, TACR1, STAT5B, MAML1, TSLP,
AURKC, ZNF804A, SLC2A1, DNAJB4, TIE1, LGALS1, NCF1, NF2, CLDN1, CD163, ATF3, NR3C2, HLA-DPB1, PSCA, TGFBR1, PRKAB1, CDKN2A, CLIC4, TRPC3, LCN2, SLC22A1, CDH1, CFH, HAS3, TRAF6,
F13A1, NOS3, INPP4B, CBX1, IFNA1, ANK3, SUZ12, KCNMB1, HTR1A, RNF111, LMNA, KAT5, MUTYH, MIR138-1, S100A8, HDAC6, FGA, GFAP, IL1RN, HIC1, CCR5, ITGA2, SMAD5, B4GALT1, APOBEC3A,
ADH1B, AIFM1, SLC5A5, RELB, GDF15, ABCG5, SREBF1, APOC3, LTBP1, SRRT, ERN1, RAP1GAP, IPCEF1, AMY1A, SPRED1, HLF, PPM1A, RECK, UGT1A, SLC19A1, CA2, ADIPOQ, UGT1A9, TLR6, FOXA2,
MIR132, ILK, MALT1, DSG2, ERCC2, NFKBIA, FOXO3, WNT2B, ACKR3, MCL1, MYH2, SERPINA12, RUNX1, PGR, FGF23, SOD1, SLC2A4, RB1CC1, POR, GSTP1, ETV4, LIPC, SELENOW, SLC12A1, SMAD7,
GNB3, PELP1, VEGFD, PRDX5, L2HGDH, RAPGEF3, FSCN1, TNNC1, MIR9-1, KCNJ11, HFE, COMT, BAMBI, IAPP, CXCL12, HOXB4, LDLR, MT1E, GJA1, LY96, IL24, HNF4A, STIM1, IL1A, PON1,
SMAD9, NOTCH1, HOXB13, ABCC5, PKD2, CDK4, STS, CEBPB, CSTA, ADIPOR1, NRF1, SCAMP5, CD40, CREB1, EIF2S1, MAF, CXCR5, CD74, NR5A1, KIF4A, BNIP3, FUS, MYLIP, JTB, LINGO1,
RGS2, EXO1, CASP9, GNRH1, SLC12A3, JUND, CYSLTR2, STAT5A, SCD, CNGB3, INSRR, LIPH, HNF1A, MEG3, ALPL, GABRA4, CTNNA2, CD86, DNM1L, OCIAD2, ABHD6, HYAL1, ORMDL3, RUNX1T1, GAPDH,
INHBA, GRIK5, ENPP1, RHOA, CGB3, VSNL1, ESR1, NEK6, BRD4, TNFSF13, TTR, IRS1, SOD2, ANXA10, BBS12, HSD11B2, PDK4, MYLK, GJB2, EGLN3, SELP, SUMO1, EIF5A2, PBX2, HAS2,
TARDBP, CRLF2, MAPT, MAPK3, FXYD1, RAB8A, ARHGAP24, EFNB2, FOXD2, LCK, DEFA5, APOD, GCH1, LMNB1, IL32, NAT2, KIR2DL3, TRIM29, RAD50, TG, PLAU, CHRNA9, AGTRAP, BMP1, NBR1,
CBR1, BMP7, FBXO32, FOS, DGCR6, BBC3, TNFRSF10B, EIF2AK2, CAPN2, TEFM, DISC1, TLR2, DMD, KCNN4, NFAT5, NCOA4, FLT1, PIAS4, HPSE, PRKAA2, COL4A1, SLC16A1, SPHK1, INSR, PRKCE,
CSF3R, FGFR1, PLD1, SNAI1, COL18A1, SYN1, ALOX5, MRTFA, DIABLO, IKBKB, ATN1, S100B, KLF10, TLR7, NOD1, TUSC3, SMAD1, GABRR1, KCNN3, IL4R, IL3, BAX, NPPB, SET, DEPTOR,
LPL, CA9, FOXRED2, MSTN, CBS, CXCL9, ATF5, GAB1, TLE1, NFATC1, CNPY2, GNAO1, CALB1, MIR675, CCR7, BCL3, CYP24A1, XPNPEP1, BAG3, ARHGEF11, NQO1, KCNK2, ANTXR2, NR1I2, RNF20,
LRP5, PLCE1, LOXL1, ATXN3, CTLA4, MYO10, F13B, CCN2, CSF1, PTH1R, FCGR3B, PRL, ETS1, RBM7, KCNMA1, DMBT1, F3, FXN, CHUK, SNCA, NR4A2, CTAG1B, PROM1, IGF1, HMOX1,
FHL2, TFR2, GP1BA, ADAMTS1, GUCA1A, TAPBP, MPL, RAPH1, CDC25B, LEP, FLT3LG, SCGB1A1, DNASE1L3, KRAS, TLR8, MT-ND1, ZBTB17, PAX6, MTHFD1, P2RX7, RGN, ACTA2, PGF, MIR150, APOA5,
TAP2, SLC12A2, RET, S100A4, IGF2, ARHGDIA, HACE1, CYP2J2, SLC16A4, CTNNB1, CRH, EEF1A1, ARX, ITGA2B, ADRB3, SCN10A, PPARD, MLYCD, CCL8, HMGN1, USF1, KCNQ2, CYLD, RBAK, KDM5B,
MIR381, CFHR1, CCN3, SERPINF1, TXNIP, URGCP, CYP3A5, BAK1, PHOX2A, TNF, MIR101-1, GNE, MIR181C, MIR520H, CRP, FANCD2, ULBP2, CPT1A, CCN4, RNF115, TBXA2R, DRD3, ATF6, RB1, PROC,
CD14, SLPI, HSPA5, MIR29C, IFIH1, ALB, BCL2, LEPR, XRCC4, HSPB2, VIL1, MTHFR, RRAS, ADAM12, CTBP1, LRRK2, TGFBR2, TRPV1, F8, MIR205, ITGAL, TNC, CCKAR, NRP2, SQSTM1,
ATP1A1, AVEN, HNRNPD, HOXA10, PLN, FOXO1, FGF7, MIR98, ARL2BP, PLIN1, HSD3B2, MAGOH, CD59, XPC, AQP1, LEF1, ADRB1, CIDEC, BRCA1, TYMP, STK11, NPC2, FADS2, MYC, MDC1,
DKK1, NDC80, TRPV5, CFHR3, MIR16-1, UVRAG, KCNH2, APP, DRD4, MAGOHB, RUNDC3B, CEACAM5, TXLNA, SMAD4, SLC6A3, BIRC3, HLA-DMB, FABP7, PPP2R1A, TGFBI, GCLC, CETP, SMYD3, LIPE, CAV3,
ABCB1, MIR93, NF1, EHMT2, CAMK2G, PTH, MT1H, FADS1, SORT1, XBP1, MMP25, CACNG2, GABARAPL1, PRNP, IL21, BIRC5, COTL1, SHBG, MADD, CX3CL1, KAT2B, TRPC5, CD82, MPHOSPH8, SERPINB5,
FN1, MAPK1, SLC40A1, ELN, TAF15, CHEK2, TOP2A, ADORA2B, HEPN1, BRAF, UHMK1, HSD17B1, GBA1, PTK2, ACHE, ITPKA, STX1A, G3BP1, CD244, PAWR, SMAD3, ANPEP, HNRNPL, SCN1B, TNFRSF13B,
NME1, POLA1, AQP5, HPCAL1, ACVR2B, CD36, HTRA1, DUSP1, MAP2K4, NEWENTRY, NOS2, ITGB3, OXT, SHH, GDNF, PRKCH, CTSD, BCL2L2, THEM4, TP63, BRD2, SLC7A5, COL2A1, FLNA, FAS,
ACTR3, TAP1, MAPK7, CAMK4, PROS1, NCOA5, P2RX4, SLC4A1, HEXIM1, BCL2L1, MIR7-1, CPSF3, SALL1, SVIL, PTPN1, MIR25, OXTR, ACACA, VIP, FERMT3, KIT, GRN, ADM, MIR210, MIR486-2,
SOX12, MIR200B, CDKN1A, HOXA2, AKT1, PRDX2, GRIN1, WNK1, NPR1, RAN, CD4, ALOX5AP, CRK, PARK7, MRE11, KIR2DL2, CYP1B1, OGG1, PDE7A, IFN1@, HLA-A, ANLN, DNMT3A, PLAT, KRT8,
GSAP, KCNJ2, NEK2, CHRD, SELL, COL1A2, CD274, PXN, OCIAD1, H4C1, HSPB1, CEACAM1, SLC26A4, THG1L, NPPA, HSF1, SRSF2, SPARC, PLEKHM1, FGFR3, MAGED1, SCN1A, TLR10, SRPX, SNX6,
SCN9A, WNT3A, ZFP42, COPS5, RUNX2, FLG, WDFY2, CP, MIR31, CDK2, MMP7, IFNB1, NUCLEOLIN, SRC, EIF4B, GNRHR, AOC3, APOBEC3B, AZGP1, CFLAR, ABCC3, RXRA, PROKR2, ITGB2, ACE2,
PTK2B, STN1, JAK3, UNC119, CCND1, ASPH, HDAC1, AGER, FABP3, ADRA1A, FHIT, HSD11B1, PDE4A, NCK1, EPO, GNL3, ABL1, BMP5, MMP3, SH3KBP1, GJA5, RAC1, CYP1A2, TBP, LAMP3,
CLDN2, KIR2DS4, UCP3, IQGAP1, SFRP4, NSD2, PTPN22, SP1, DSG1, ADAMTS15, CSRP3, CCL19, UTRN, HAPLN1, POU5F1, EPHX2, LZTS2, PDPN, SOX2, HCP5, TGFB2, ING4, NRIP1, PLA2G10, STEAP2,
AKR1C3
